Kinase: MAP2K2 (mitogen-activated protein kinase kinase 2)
Organism: Homo sapiens
Source: PTMsigDB
Category: kinase substrate sites from in vitro kinase-to-phosphosite screens

Substrates and sites (18):
- CCDC86 (coiled-coil domain containing 86): S91
- CNPY2 (canopy FGF signaling regulator 2): S74
- EIF4B (eukaryotic translation initiation factor 4B): T205
- ENO1 (enolase 1): T100
- FNBP4 (formin binding protein 4): T479
- LARP1 (La ribonucleoprotein 1, translational regulator): T670
- MAP2K2 (mitogen-activated protein kinase kinase 2): S293; S295; S222; S226
- MEPCE (methylphosphate capping enzyme): S69
- PRP4K (pre-mRNA processing factor kinase PRP4K): S580
- PSMD4 (proteasome 26S subunit ubiquitin receptor, non-ATPase 4): T264
- RAF1 (Raf-1 proto-oncogene, serine/threonine kinase): T638
- RPS6KA3 (ribosomal protein S6 kinase A3): S715
- SRRM2 (serine/arginine repetitive matrix 2): S1648; S876
- STRIP1 (striatin interacting protein 1): S341
- TOMM70 (translocase of outer mitochondrial membrane 70): S91; S96
- TUBB4A (tubulin beta 4A class IVa): T35
- WDR44 (WD repeat domain 44): S561
- YAP1 (Yes1 associated transcriptional regulator): S109; T110
